Drugs and their targets in the Therapeutic Target Database (DSigDB)
Organism: Homo sapiens
Each line gives the genes, then the name.

inhibitor of HTR2C -> CHEMBL370859
antagonist of HTR2C; drug s of HTR2C -> methysergide
inhibitor of HTR2C -> CHEMBL593547
inhibitor of HTR2C -> CHEMBL257503
inhibitor of HTR2C -> CHEMBL511609
inhibitor of HTR2C -> CHEMBL594489
inhibitor of HTR2C -> 126653-00-7
inhibitor of HTR2C -> CHEMBL595554
inhibitor of HTR2C -> CHEMBL481289
inhibitor of HTR2C -> CHEMBL261476
antagonist of HTR2C; drug s of HTR2C -> nefazodone
antagonist of HTR2C; drug s of HTR2C -> mirtazapine
inhibitor of HTR2C -> CHEMBL290395
inhibitor of HTR2C -> SureCN8959596
inhibitor of HTR2C -> CHEMBL194203
inhibitor of HTR2C -> CHEMBL40726
inhibitor of HTR2C -> 4-(piperazin-1-yl)thieno[3,2-d]pyrimidine
inhibitor of HTR2C -> CHEMBL256623
inhibitor of HTR2C -> 4-(piperazin-1-yl)thieno[2,3-d]pyrimidine
inhibitor of HTR2C -> CHEMBL42327
inhibitor of HTR2C -> CHEMBL596328
inhibitor of HTR2C -> CHEMBL93850
inhibitor of HTR2C -> CHEMBL511879
inhibitor of HTR2C -> CHEMBL328844
agonist of HTR2C; drug s of HTR2C -> Lorcaserin
antagonist of HTR2C -> SB 206553 hydrochloride
inhibitor of HTR2C -> 81078-84-4
inhibitor of HTR2C, KCNH2 -> CHEMBL240886
inhibitor of HTR3A -> CHEMBL1086332
antagonist of HTR3A; drug s of HTR3A -> alosetron
inhibitor of HTR3A -> beta-Flupenthixol
antagonist of HTR3A; drug s of HTR3A -> granisetron
drug s of HTR3A -> Ramosetron
antagonist of HTR3A; drug s of HTR3A -> DDP-225
multitarget of HTR4, HTR3A; agonist of HTR4; drug s of HTR4, IGF1R, HTR3A; inhibitor of IGF1R; antagonist of HTR3A -> Renzapride
antagonist of HTR3A; drug s of HTR3A -> procaine
antagonist of HTR3A -> Granisetron hydrochloride
antagonist of HTR3A; drug s of HTR3A -> tropisetron
antagonist of HTR3A; drug s of HTR3A -> Prucalopride succinate
agonist of HTR3A; drug s of HTR3A -> ondansetron
